Gene list: glial cell proliferation
Species: Danio rerio
Database: FishEnrichr library Phenotype GeneRIF Predicted zscore
Set type: genes predicted for the term from their co-expression with genes already linked to it

Genes (77):
- adcyap1b (adenylate cyclase activating polypeptide 1b)
- appb (amyloid beta precursor protein b)
- arl6ip1 (ARL6 interacting reticulophagy regulator 1)
- atp6v0ca (ATPase H+ transporting V0 subunit ca)
- cacna1aa (calcium voltage-gated channel subunit alpha1 Aa)
- cacng2a (calcium voltage-gated channel auxiliary subunit gamma 2a)
- ccdc136b (coiled-coil domain containing 136b)
- chd5 (chromodomain helicase DNA binding protein 5)
- cldnk (claudin k)
- clstn1 (calsyntenin 1)
- cnr2 (cannabinoid receptor 2)
- cntn1b (contactin 1b)
- cplx2a (complexin 2a)
- crhb (corticotropin releasing hormone b)
- ctsk (cathepsin K)
- dmxl2 (Dmx like 2)
- eif1axb (eukaryotic translation initiation factor 1A X-linked b)
- en2a (engrailed homeobox 2a)
- eno2 (enolase 2)
- enpp1 (ectonucleotide pyrophosphatase/phosphodiesterase 1)
- entpd1 (ectonucleoside triphosphate diphosphohydrolase 1)
- epha4a (eph receptor A4a)
- fabp7a (fatty acid binding protein 7, brain, a)
- gabrb2a (gamma-aminobutyric acid type A receptor subunit beta2a)
- gap43 (growth associated protein 43)
- gfap (glial fibrillary acidic protein)
- gja1b (gap junction protein alpha 1b)
- glra1 (glycine receptor, alpha 1)
- havcr1 (hepatitis A virus cellular receptor 1)
- ifi30a (IFI30 lysosomal thiol reductase a)
- kif1b (kinesin family member 1B)
- lgals2a (galectin 2a)
- lyn (LYN proto-oncogene, Src family tyrosine kinase)
- mafba (MAF bZIP transcription factor Ba)
- map1b (microtubule-associated protein 1B)
- mcamb (melanoma cell adhesion molecule b)
- mfng (MFNG O-fucosylpeptide 3-beta-N-acetylglucosaminyltransferase)
- mlc1 (modulator of VRAC current 1)
- mpeg1.1 (macrophage expressed 1, tandem duplicate 1)
- mstna (myostatin a)
- mtbl (metallothionein-B-like)
- mtmr8 (myotubularin related protein 8)
- ndrg4 (NDRG family member 4)
- nkx6-2 (NK6 homeobox 2)
- npy (neuropeptide Y)
- nxph1 (neurexophilin 1)
- olig2 (oligodendrocyte lineage transcription factor 2)
- oxt (oxytocin)
- park7 (parkinson protein 7)
- pgk1 (phosphoglycerate kinase 1)
- ppp1r14aa (protein phosphatase 1, regulatory (inhibitor) subunit 14Aa)
- ppp3ca (protein phosphatase 3, catalytic subunit, alpha isozyme)
- prkar1aa (protein kinase, cAMP-dependent, regulatory, type I, alpha (tissue specific extinguisher 1) a)
- pvalb7 (parvalbumin 7)
- rab11a (RAB11a, member RAS oncogene family)
- rab5aa (RAB5A, member RAS oncogene family, a)
- rgs2 (regulator of G protein signaling 2)
- rtn4a (reticulon 4a)
- s100b (S100 calcium binding protein, beta (neural))
- scn8aa (sodium channel, voltage gated, type VIII, alpha subunit a)
- slc17a7a (solute carrier family 17 member 7a)
- slc1a2b (solute carrier family 1 member 2b)
- slc3a2a (solute carrier family 3 member 2a)
- slc4a4a (solute carrier family 4 member 4a)
- slc7a7 (solute carrier family 7 member 7)
- snap25a (synaptosome associated protein 25a)
- snx5 (sorting nexin 5)
- spi1b (Spi-1 proto-oncogene b)
- sptan1 (spectrin alpha, non-erythrocytic 1)
- srgap2 (SLIT-ROBO Rho GTPase activating protein 2)
- tmsb4x (thymosin beta 4 X-linked)
- trpv1 (transient receptor potential cation channel, subfamily V, member 1)
- vat1 (vesicle amine transport 1)
- vim (vimentin)
- zbtb4 (zinc finger and BTB domain containing 4)
- zeb1b (zinc finger E-box binding homeobox 1b)
- zeb2a (zinc finger E-box binding homeobox 2a)
